nickel cation binding
Dictyostelium discoideum, Gene Ontology annotations

Binding to a nickel (Ni) cation.

Identifier: GO:0016151
Synonyms: Ni binding; nickel binding
Parent terms: is a transition metal ion binding
Aspect: molecular function
Evidence codes: IEA electronic annotation

Genes annotated directly (1):
- adi1 (ARD/ARD' family protein): enables, IEA
